GO0051000 positive regulation of nitric oxide synthase activity
Mus musculus, miEAA, miRWalk GO mature

microRNAs (10):
mmu-let-7b-5p, mmu-miR-101a-3p, mmu-miR-124-3p, mmu-miR-149-5p, mmu-miR-17-5p, mmu-miR-181b-5p, mmu-miR-223-3p, mmu-miR-340-5p, mmu-miR-709, mmu-miR-7b-5p
